retinyl palmitate
Homo sapiens, DSigDB

Evidence: approved drug, PubChem bioassay activity

Targets (3):
- PLA2G7 (phospholipase A2 group VII)
- SENP8 (SUMO peptidase family member, NEDD8 specific)
- NFE2L2 (NFE2 like bZIP transcription factor 2): Ratio Potency (uM) 17.2289 uM
